Transcription factor: ZSCAN9 (zinc finger and SCAN domain containing 9)
Species: Homo sapiens
Database: ChEA3 tissue library, circulatory
Content: genes co-expressed with the factor in samples of this tissue

Co-expressed genes (300):
HARS2, NTAN1, PGBD1, OXSM, PWP1, BFAR, RPS7, TCP1, KDM1A, EIF3D, MMS19, EIF4A1, N4BP3, EIF4H, JOSD1, TNFRSF10B, RPSA, GNG11, DERA, CUL1, PSMC1, ARHGEF28, RPL11, TRPC4AP, YARS2,
PSMD13, CCT8, CUZD1, CD2BP2, PPIA, EIF2B2, MRPL15, VDAC2, C8orf58, ZW10, ZC4H2, IMMT, RPL6, RPS12, PDCD2, YTHDF2, PKIG, GNPAT, ENKUR, PPP1R8, RPL7A, DCTN2, RPL10A, PPP4R1, MAIP1,
SLC25A3, CNTNAP3P2, RPS24, PRPSAP2, JADE3, ZSCAN26, LTAP1, GPR161, FBXO7, C18ORF21, CAPNS2, EIF2B5, ZNF77, DUSP6, LSG1, IST1, ZSCAN21, ARMCX6, NECAP2, CERK, MGST2, MTHFD1L, PGF, ALKBH3, NOX4,
KCTD15, EEF1G, XPNPEP1, KIT, NUDT2, TP53I3, ZSCAN16, CCT6A, MSANTD3-TMEFF1, CBX2, HTRA2, RPLP0, PTTG1IP, DCLRE1A, RPS17, MYL12B, WASHC2A, ZNF263, MTX2, MRPL9, PLK2, ZCCHC18, CDYL2, PPP1R14B, EIPR1,
MAP10, ZNF222, DRG1, DYNC1I2, VOPP1, ZNF416, CCT4, SMG8, RPS11, LIMS4, TRIM27, ACTR1A, PFKP, ISY1-RAB43, PSMB7, BACE2, COPB1, APH1A, CCT3, KARS1, SLC35D2, VPS72, EIF3B, TINF2, TOP6BL,
ZBTB49, ALKBH1, CCAR2, CLTA, RP11-864I4.1, GRAMD1C, RPS18, EVA1A, DHX16, GLO1, POLR2B, DDX56, PHB2, LINC03124, GPN1, ARL6IP4, FTSJ3, ZNF823, ETFA, ACTG1, ZNF443, SAAL1, RPS13, ULK4P2, USP39,
PLS3, GLCE, JAM3, CDC34, CFAP20, CDCA7L, CYTH2, L3MBTL3, EIF3C, ZNF30, RPL19, SMS, TRAPPC3, RPS10, RPS9, CFL1, RRP36, SEC24C, RBM4, RPS3A, MYL6, XRCC5, CAMSAP1, DDX23, PNP,
RPS27A, PSMD1, RPL4, CTNNA1, PGAM1, RPL5, FLNB, SPECC1L, NUP205, JAK1, SHLD3, NUP133, TNFAIP1, E2F4, TNFRSF10D, STX3, SRI, FAR2, MED20, SCCPDH, DNMBP, VASP, EXOC2, MUS81, PSMB4,
SPATA31H1, KLHDC3, HNRNPC, TIMM23, UQCRC2, PSMD4, TRIM39, EFNA1, TMEM81, PFDN1, PARVB, C1QBP, CCNY, BZW2, URM1, ATP5PB, TPGS2, PSORS1C1, UBE2D2, RNF5, ATXN7L3, RPL39, SNX12, ARPC2, ATXN7L3B,
VDAC1, PPP1CA, EEF1B2, ATP5F1C, SMARCD1, FKBP4, RPL26, SLC35B1, EXOSC10, RPL9P8, SIRAL1, PTPRB, DHX9, BUD13, MRM3, CAPRIN1, VIPAS39, QARS, DHX32, EDN1, MYO1D, EXOC3L1, KBTBD4, BTBD10, NSMCE4A,
RACK1, CCT2, INTS14, CHTF8, POLR2G, JAGN1, BMS1, CCT7, BCL6B, NRBP1, MTCH1, LYPLA2, ARPC1A, DUSP12, PITRM1, RHOC, C1orf74, GNL1, GSTP1, FKBP1B, BOD1, POLR2H, PREP, EIF2B1, KIAA0753,
SSR2, SNF8, RGS3, RASSF2, GTF2E2, ILF2, ZNF627, TM2D2, PRELID1, RNF40, RNF181, GLRX3, METTL3, MED8, MCUB, MOV10L1, EXD2, MTMR12, PPM1G, ZFYVE19, FABP5P7, MRPL37, MYOF, SLC8A3, TARBP2
